Monocyte, Esophagus, Esophageal Cancer
Homo sapiens, CellMarker 2.0

Cell Ontology: CL:0000576
Papers: A pan-cancer single-cell transcriptional atlas of tumor infiltrating myeloid cells. Cell 2021 (PMID 33545035)
Tissue: Esophagus
Condition: Esophageal Cancer

Marker genes (3):
- CD14 (CD14 molecule): experiment (PMID 33545035)
- CD68 (CD68 molecule): experiment (PMID 33545035)
- FCGR3A (Fc gamma receptor IIIa): reported as CD16; experiment (PMID 33545035)
